# immunoglobulin mediated immune response

Organism: Homo sapiens
Source: Gene Ontology annotations
Aspect: biological process
Evidence codes: IBA biological aspect of ancestor; IEA electronic annotation; IMP mutant phenotype; ISS sequence or structural similarity; NAS non-traceable author statement; TAS traceable author statement

An immune response mediated by immunoglobulins, whether cell-bound or in solution.

Genes annotated directly (10):
- IL21R (interleukin 21 receptor): involved in, NAS PMID:37339051
- TLR8 (toll like receptor 8): involved in, TAS PMID:16123302
- NFKBIZ (NFKB inhibitor zeta): involved in, IEA
- CD74 (CD74 molecule): involved in, ISS
- FCGR2B (Fc gamma receptor IIb): acts upstream of, TAS PMID:26683154
- CARD9 (caspase recruitment domain family member 9): involved in, IMP PMID:33548172; IEA
- CD19 (CD19 molecule): involved in, IMP PMID:16672701
- IL2RG (interleukin 2 receptor subunit gamma): involved in, NAS PMID:37339051
- IL21 (interleukin 21): involved in, NAS PMID:37339051
- CD27 (CD27 molecule): involved in, NAS PMID:14556986

Genes annotated directly: involved in, IBA (89):
- A0A0J9YW62
- A0A0J9YWU9
- A0A0J9YY99
- CSF2RB (colony stimulating factor 2 receptor subunit beta)
- FCER1A (Fc epsilon receptor Ia)
- FCER1G (Fc epsilon receptor Ig)
- FCRLB (Fc receptor like B)
- IGHV1-18 (immunoglobulin heavy variable 1-18)
- IGHV1-2 (immunoglobulin heavy variable 1-2)
- IGHV1-24 (immunoglobulin heavy variable 1-24)
- IGHV1-3 (immunoglobulin heavy variable 1-3)
- IGHV1-38-4 (immunoglobulin heavy variable 1-38-4 (non-functional))
- IGHV1-45 (immunoglobulin heavy variable 1-45)
- IGHV1-46 (immunoglobulin heavy variable 1-46)
- IGHV1-58 (immunoglobulin heavy variable 1-58)
- IGHV1-69 (immunoglobulin heavy variable 1-69)
- IGHV1-69-2 (immunoglobulin heavy variable 1-69-2)
- IGHV1-69D (immunoglobulin heavy variable 1-69D)
- IGHV1-8 (immunoglobulin heavy variable 1-8)
- IGHV1OR15-1 (immunoglobulin heavy variable 1/OR15-1 (non-functional))
- IGHV1OR15-9 (immunoglobulin heavy variable 1/OR15-9 (non-functional))
- IGHV1OR21-1 (immunoglobulin heavy variable 1/OR21-1 (non-functional))
- IGHV2-26 (immunoglobulin heavy variable 2-26)
- IGHV2-5 (immunoglobulin heavy variable 2-5)
- IGHV2-70 (immunoglobulin heavy variable 2-70)
- IGHV2-70D (immunoglobulin heavy variable 2-70D)
- IGHV2OR16-5 (immunoglobulin heavy variable 2/OR16-5 (non-functional))
- IGHV3-11 (immunoglobulin heavy variable 3-11)
- IGHV3-13 (immunoglobulin heavy variable 3-13)
- IGHV3-15 (immunoglobulin heavy variable 3-15)
- IGHV3-16 (immunoglobulin heavy variable 3-16 (non-functional))
- IGHV3-20 (immunoglobulin heavy variable 3-20)
- IGHV3-21 (immunoglobulin heavy variable 3-21)
- IGHV3-23 (immunoglobulin heavy variable 3-23)
- IGHV3-30 (immunoglobulin heavy variable 3-30)
- IGHV3-30-3 (immunoglobulin heavy variable 3-30-3)
- IGHV3-30-5 (immunoglobulin heavy variable 3-30-5)
- IGHV3-33 (immunoglobulin heavy variable 3-33)
- IGHV3-35 (immunoglobulin heavy variable 3-35 (non-functional))
- IGHV3-38 (immunoglobulin heavy variable 3-38 (non-functional))
- IGHV3-38-3 (immunoglobulin heavy variable 3-38-3 (non-functional))
- IGHV3-43 (immunoglobulin heavy variable 3-43)
- IGHV3-43D (immunoglobulin heavy variable 3-43D)
- IGHV3-48 (immunoglobulin heavy variable 3-48)
- IGHV3-49 (immunoglobulin heavy variable 3-49)
- IGHV3-53 (immunoglobulin heavy variable 3-53)
- IGHV3-64 (immunoglobulin heavy variable 3-64)
- IGHV3-64D (immunoglobulin heavy variable 3-64D)
- IGHV3-66 (immunoglobulin heavy variable 3-66)
- IGHV3-7 (immunoglobulin heavy variable 3-7)
- IGHV3-72 (immunoglobulin heavy variable 3-72)
- IGHV3-73 (immunoglobulin heavy variable 3-73)
- IGHV3-74 (immunoglobulin heavy variable 3-74)
- IGHV3-9 (immunoglobulin heavy variable 3-9)
- IGHV3OR15-7 (immunoglobulin heavy variable 3/OR15-7 (pseudogene))
- IGHV3OR16-10 (immunoglobulin heavy variable 3/OR16-10 (non-functional))
- IGHV3OR16-12 (immunoglobulin heavy variable 3/OR16-12 (non-functional))
- IGHV3OR16-13 (immunoglobulin heavy variable 3/OR16-13 (non-functional))
- IGHV3OR16-17 (immunoglobulin heavy variable 3/OR16-17 (non-functional))
- IGHV3OR16-8 (immunoglobulin heavy variable 3/OR16-8 (non-functional))
- IGHV3OR16-9 (immunoglobulin heavy variable 3/OR16-9 (non-functional))
- IGHV4-28 (immunoglobulin heavy variable 4-28)
- IGHV4-30-2 (immunoglobulin heavy variable 4-30-2)
- IGHV4-30-4 (immunoglobulin heavy variable 4-30-4)
- IGHV4-31 (immunoglobulin heavy variable 4-31)
- IGHV4-34 (immunoglobulin heavy variable 4-34)
- IGHV4-38-2 (immunoglobulin heavy variable 4-38-2)
- IGHV4-39 (immunoglobulin heavy variable 4-39)
- IGHV4-4 (immunoglobulin heavy variable 4-4)
- IGHV4-59 (immunoglobulin heavy variable 4-59)
- IGHV4-61 (immunoglobulin heavy variable 4-61)
- IGHV4OR15-8 (immunoglobulin heavy variable 4/OR15-8 (non-functional))
- IGHV5-10-1 (immunoglobulin heavy variable 5-10-1)
- IGHV5-51 (immunoglobulin heavy variable 5-51)
- IGHV6-1 (immunoglobulin heavy variable 6-1)
- IGHV7-4-1 (immunoglobulin heavy variable 7-4-1)
- IGHV7-81 (immunoglobulin heavy variable 7-81 (non-functional))
- IGHV8-51-1 (immunoglobulin heavy variable IGHV8-51-1 (non-functional))
- IGKC (immunoglobulin kappa constant)
- IGLC1 (immunoglobulin lambda constant 1)
- IGLC2 (immunoglobulin lambda constant 2)
- IGLC3 (immunoglobulin lambda constant 3 (Kern-Oz+ marker))
- IGLC6 (immunoglobulin lambda constant 6)
- IGLC7 (immunoglobulin lambda constant 7)
- IGLL1 (immunoglobulin lambda like polypeptide 1)
- IGLL5 (immunoglobulin lambda like polypeptide 5)
- IL2RB (interleukin 2 receptor subunit beta)
- IL9R (interleukin 9 receptor)
- LOC102724971 (putative V-set and immunoglobulin domain-containing-like protein IGHV4OR15-8)

Complexes and other annotated entities (1):
- Interleukin-21 receptor-ligand complex: involved in, NAS PMID:37339051

Further genes annotated to more specific terms (45):
- IGHG2 (immunoglobulin heavy constant gamma 2 (G2m marker))
- SHLD3 (shieldin complex subunit 3)
- C1QC (complement C1q C chain)
- C1R (complement C1r)
- EXOSC3 (exosome component 3)
- HSPD1 (heat shock protein family D (Hsp60) member 1)
- SHLD2 (shieldin complex subunit 2)
- FCGR1A (Fc gamma receptor Ia)
- ZP3 (zona pellucida glycoprotein 3)
- IGHG3 (immunoglobulin heavy constant gamma 3 (G3m marker))
- IGHA1 (immunoglobulin heavy constant alpha 1)
- LIG4 (DNA ligase 4)
- IGHD (immunoglobulin heavy constant delta)
- EXOSC6 (exosome component 6)
- NBN (nibrin)
- C2 (complement C2)
- MAD2L2 (mitotic arrest deficient 2 like 2)
- MSH6 (mutS homolog 6)
- FCGR1BP (Fc gamma receptor Ib, pseudogene)
- C4A (complement C4A (Chido/Rodgers blood group))
- FCMR (Fc mu receptor)
- PCYT1A (phosphate cytidylyltransferase 1A, choline)
- IGHA2 (immunoglobulin heavy constant alpha 2 (A2m marker))
- RNF168 (ring finger protein 168)
- TRAF3IP2 (TRAF3 interacting protein 2)
- FCGR2A (Fc gamma receptor IIa)
- RNF8 (ring finger protein 8)
- MSH2 (mutS homolog 2)
- BATF (basic leucine zipper ATF-like transcription factor)
- C1QA (complement C1q A chain)
- IGHG4 (immunoglobulin heavy constant gamma 4 (G4m marker))
- FCGR3A (Fc gamma receptor IIIa)
- IGHE (immunoglobulin heavy constant epsilon)
- C1QB (complement C1q B chain)
- FCGR3B (Fc gamma receptor IIIb)
- CCR6 (C-C motif chemokine receptor 6)
- CD40LG (CD40 ligand)
- SHLD1 (shieldin complex subunit 1)
- C5 (complement C5)
- SANBR (SANT and BTB domain regulator of CSR)
- CD81 (CD81 molecule)
- C3 (complement C3)
- FCGR2C (Fc gamma receptor IIc (gene/pseudogene))
- IGHG1 (immunoglobulin heavy constant gamma 1 (G1m marker))
- C1S (complement C1s)

Identifier: GO:0016064
Synonyms: antibody-mediated immune response
Parent terms: is a B cell mediated immunity
Child terms with annotated genes: immunoglobulin production involved in immunoglobulin-mediated immune response (20); type II hypersensitivity (9); humoral immune response mediated by circulating immunoglobulin (20); type I hypersensitivity (2)
